Disease: neonatal jaundice
Species: Caenorhabditis elegans
Database: Alliance of Genome Resources disease annotations
Description: A pigmentation disease characterized by a high level of bilirubin in the blood, causing a yellowing of the skin and other tissues of a newborn infant.
Identifier: DOID:2383
Synonyms: icterus gravis neonatorum; neonatal icterus; physiological neonatal jaundice; severe jaundice in neonate; severe jaundice in newborn
Parent terms: is a pigmentation disease; is a Neonatal Hyperbilirubinemia
Child terms with annotated genes: Dubin-Johnson syndrome (7)
Evidence codes: IEA electronic annotation

Associated genes (1):
- gspd-1 (Glucose-6-phosphate 1-dehydrogenase): implicated via orthology, IEA based on G6PD (Hsa)

Further genes annotated to more specific terms (7):
erm-1 F47E1.2 F47E1.4 mrp-1 mrp-2 mrp-7 Y32F6B.1
